Organism: Homo sapiens
Source: Probes & Drugs

Targets (6):
- GABRB2 (gamma-aminobutyric acid type A receptor subunit beta2): biochemical pActivity 9.82
- GABRA2 (gamma-aminobutyric acid type A receptor subunit alpha2): biochemical pActivity 9.82
- GABRA1 (gamma-aminobutyric acid type A receptor subunit alpha1): biochemical pActivity 9.59
- GABRG2 (gamma-aminobutyric acid type A receptor subunit gamma2): biochemical pActivity 9.82
- GABRA3 (gamma-aminobutyric acid type A receptor subunit alpha3): biochemical pActivity 9.55
- GABRA5 (gamma-aminobutyric acid type A receptor subunit alpha5): biochemical pActivity 9.59

Compound: Flubromazepam
